Birt-Hogg-Dube syndrome
Saccharomyces cerevisiae S288C, Alliance of Genome Resources disease annotations

A skin disease that is characterized by hair follicle hamartomas, kidney tumors, and spontaneous pneumothorax, has material basis in heterozygous mutation in the gene encoding folliculin (FLCN) on chromosome 17p11.

Identifier: DOID:0050676
Synonyms: BHD; Birt-Hogg-Dubé syndrome; fibrofolliculomas with trichodiscomas and acrochordons; Hornstein-Birt-Hogg-Dubé syndrome; Hornstein-Knickenberg syndrome; renal cystadenocarcinoma and nodular dermatofibrosis
Parent terms: is a autosomal dominant disease; is a skin disease; is a Hereditary Neoplastic Syndromes
Evidence codes: IEA electronic annotation

Associated genes (1):
- LST7 (Lst7p): implicated via orthology, IEA based on BHD (Dme), FLCN (Hsa), Flcn (Mmu), flcn-1 (Cel)
